Organism: Mus musculus
Source: DoRothEA, low-confidence levels D and E
Confidence scale: A (highest, curated) to E (lowest, predicted from motifs or co-expression)

Confidence D, positive mode of regulation (11):
- A2m (alpha-2-macroglobulin)
- Fga (fibrinogen alpha chain)
- Fn1 (fibronectin 1)
- Gsk3b (glycogen synthase kinase 3 beta)
- Nfe2 (nuclear factor, erythroid derived 2)
- Pax6 (paired box 6)
- Spp1 (secreted phosphoprotein 1)
- Sry (sex determining region of Chr Y)
- Trf (transferrin)
- Tyms (thymidylate synthase)
- Wt1 (WT1 transcription factor)

Transcription factor: Tfcp2 (transcription factor CP2)
